Gene list: SK-MG-1
Species: Homo sapiens
Database: Harmonizome dataset COSMIC Cell Line Gene CNV Profiles
Set type: cell line
Association: gene-cell line associations by copy number variation of gene across cell lines
Measurement: copy number variation by microarray

High copy number (176):
SRD5A1, PLEKHG4B, LRRC14B, NSUN2, PDCD6, SLC12A7, LOC100506688, IRX2-DT, NKD2, IRX2, SDHA, CLPTM1L, MIR4457, EXOC3-AS1, UBE2QL1, CCDC127, IRX4, MIR4635, AHRR, MIR4456, MRPL36, SLC9A3-OT1, TPPP, EXOC3, TRIP13,
CEP72, MED10, MIR4454, LINC02145, NDUFS6, SLC9A3, SLC6A19, MIR4277, LOC100996325, CFAP90, SLC6A3, LPCAT1, SDHAP3, IRX1, ADAMTS16, LOC728613, TERT, SLC6A18, DAP, ROPN1L-AS1, CMBL, FASTKD3, MTRR, ATPSCKMT, MARCHF6,
CCT5, ZDHHC11, ROPN1L, ANKRD33B, MIR4458, C5orf22, BASP1-AS1, DROSHA, MIR4636, TARS1, LOC729506, SNORD123, LOC340113, LOC100506548, RXFP3, TAS2R1, BASP1, PRKAA1, RPL37, RETREG1, NPR3, SEMA5A, TTC33, CARD6, SNORD72,
MARCHF11, ZNF622, SUB1, MROH2B, PLCXD3, MYO10, C7, PTGER4, AMACR, LOC401177, SLC45A2, C1QTNF3, SLC1A3, EGFLAM, LIFR, GDNF, GDNF-AS1, DAB2, FYB1, MIR3650, MIR4637, SPEF2, RICTOR, C9, LOC100130744,
NUP155, IL7R, OTULINL, WDR70, CPLANE1, C6, DNAH5, EGFLAM-AS2, ANKH, EGFLAM-AS4, LOC646719, RIMOC1, FBXO4, ANXA2R, LOC100132356, CCL28, HMGCS1, LOC100506639, LOC648987, NIPBL, GHR, TRIO, ZBTB35, OSMR, LOC153684,
CAPSL, OXCT1, SKP2, PAIP1, MRPS30, SELENOP, UGT3A2, CCDC152, TMEM267, LMBRD2, FBXL7, MIR580, C5orf34, UGT3A1, RANBP3L, FGF10, RAD1, RAI14, HCN1, AGXT2, BRIX1, PRLR, DNAJC21, TTC23L, NNT,
LOC340107, MIR3939, CEP43, CCR6, TENT4A, MIR4278, LOC442132, BRD9, ADCY2, ZFR, MTMR12, MIR4279, ADAMTS12, LOC285692, PDZD2, GOLPH3, CTNND2, LSP1P3, CDH6, PRDM9, CDH10, PMCHL1, CDH9, CDH18, CDH12,
GUSBP1

Low copy number (13):
- RNF135 (ring finger protein 135)
- ADAP2 (ArfGAP with dual PH domains 2)
- DPRXP4 (divergent-paired related homeobox pseudogene 4)
- MIR4733 (microRNA 4733)
- NF1 (neurofibromin 1)
- KIR2DL1 (killer cell immunoglobulin like receptor, two Ig domains and long cytoplasmic tail 1)
- KIR2DL3 (killer cell immunoglobulin like receptor, two Ig domains and long cytoplasmic tail 3)
- KIR2DS4 (killer cell immunoglobulin like receptor, two Ig domains and short cytoplasmic tail 4 (gene/pseudogene))
- KIR2DL4 (killer cell immunoglobulin like receptor, two Ig domains and long cytoplasmic tail 4)
- KIR3DL1 (killer cell immunoglobulin like receptor, three Ig domains and long cytoplasmic tail 1)
- RBFOX1 (RNA binding fox-1 homolog 1)
- MACROD2 (mono-ADP ribosylhydrolase 2)
- MACROD2-AS1 (MACROD2 antisense RNA 1)
